glomerular visceral epithelial cell development
Mus musculus, miEAA, miRPathDB GO Biological process mature

microRNAs (1):
mmu-miR-1949
